Organism: Homo sapiens
Source: Enrichr library CCLE Proteomics 2020
Set type: proteins with high abundance in a cell line or tissue by mass spectrometry
Resource: https://portals.broadinstitute.org/ccle

Genes (575):
CMSS1, HGSNAT, ANKRA2, FBLN2, SOCS2, SERPINB6, SESN2, ACADS, RBL2, RACGAP1, MAPDA, CAVIN2, CITED2, RBMS3, SLC5A3, TRAK2, GPS1, CISD3, HECTD1, QKI, CCDC88A, GYS1, FAM194C, IFT38, PCDHB11,
PSMA8, NDUFC2, PIWIL1, H2AX, ITGA10, EIF3M, GSDME, RPL27A, ENO2, HDAC9, ARL4C, ZNF627, SLITRK6, TRERF1, PFKFB4, NOP56, HOOK3, LRRIQ1, CERT1, ACAP2, LARP1, NFIL3, MYO5A, NISCH, LPCAT4,
PPP2R5B, CYB5B, AKAP10, RPS8, BST2, PPP1R3D, GSTM4, NDUFB8, VPS26A, OSBPL5, GHITM, CNOT6L, FAM114A1, RIPOR2, MTMR9, PDK1, ASMTL, ATP11C, DGKE, PRCP, ADAM10, HK2, EML4, EIF4A1, THBD,
RASA2, GUCY2C, MAPK9, RPL34, ERCC3, CFAP20, FLT1, XPC, COPS2, PKM, TMCO6, SLC22A9, ZNF264, MUTYH, INPP4B, HMGXB3, ARHGAP22, CYC1, MTFP1, QTMAN, ACACA, PHYKPL, EIF3E, PIP4P2, PYGB,
HP1BP3, ANKFY1, RPL8, GSTM3, TNKS, AFG2B, GPC3, MLIP, TMEM168, PRDM8, CASP10, CUL9, DENND5B, SUFU, MTMR7, TREX1, PSMD3, GNG7, LRCH3, PSMD8, PLCL2, PSMD6, TFDP2, MEF2A, SOBP,
SAT2, VCL, RPL37A, CNOT6, ANKMY2, ZNF12, PREPL, RPS6KA5, B3GALNT1, AGO1, SLC27A1, PAPPA, PTPRS, SLC20A1, KLHL20, GNAZ, DLL1, NKX2-5, SERPINB1, SESN1, IFITM3, AHCYL2, PPP6R2, TMEM65, LDLRAP1,
SOS1, NRBP2, TGFA, ATG4D, TSLIG3B, PFKM, RPL37, NLRC5, PCSK2, SHCBP1, FZD7, NAE1, RPL15, CUL3, APBA1, PDE12, LONRF2, LSM11, RPL4, SNX2, SLC47A1, PRMT1, MAD2L1BP, SMARCAL1, GPC1,
EHBP1L1, FADS3, TNFRSF11B, RPL17, CLVS2, KBTBD6, SHC1, WDR11, DEPDC5, FAM171A2, PPM1L, LARS1, CHGB, CDHR2, FPGT, ERCC4, DCAF1, GYG1, FAM91A1, BET1, HK1, ACADVL, CHSY1, BCL2, DDIT4,
COMP, CCN2, BMP2K, BAX, NDUFA13, ULBP3, DNMBP, RPS27L, DIP2A, NDOR1, PSMB2, EIF3H, DENND2A, PCSK9, DUSP4, GZF1, GRHPR, DHRS4, SGMS2, SLITRK4, ZNF292, NYNRIN, RPL32, HSPB1, COLEC10,
QPCTL, ANXA1, AASS, HSPA4L, AP4E1, SYDE2, PSMB4, PFKL, PSMA2, TMEM135, EPHA4, ZNF511, RALGAPA1, ARIH1, PCID2, HAGHL, FASN, DRAP1, PSMD7, RPL14, INTS7, TGFBR3, HDDC2, FAU, MAP3K11,
PSAT1, CCN1, RPS14, XRN1, TLL1, PYGL, TBC1D9, PIP4K2B, RPL5, KCP, MOB4, DOP1A, CUL2, POFUT4, ZKSCAN8, LRRC41, TBC1D16, QNG1, BTAF1, TBC1D15, RPL35, ZNFX1, FAM151A, ATE1, H1-6,
IFI16, DHX57, DGKD, LOXL3, MINDY2, CSE1L, AGAP1, ID4, PIEZO1, PLEKHM2, ATXN2, PSMB5, UGGT2, PTPDC1, CRYBG3, FHAD1, WDR7, RPL10A, ITPRIPL2, EMX1, PRPSAP1, PRKCQ, C19orf12, ZSWIM9, TNNI3K,
GIMAP4, PSMA7, ATP5MJ, DCUN1D4, CARNMT1, STX6, UQCRQ, ZEB1, H4C1, CLIP1, DPP7, LRIG1, EIF2AK4, SPATS2L, HFE, SENP5, FMN1, ZNF823, CBX6, SSX1, ZNF275, LDHA, EIF3A, EIF4E, ARL2BP,
H1-4, DPYD, CTSG, ECHDC1, INSIG2, RPS29, PDGFC, SIX5, MACROD2, STAG3, NF1, DYNC1H1, PANK4, NTMT1, RNPEPL1, KDM3A, PDS5A, PCSK5, PEX11B, IRS1, GRK6, RPL36AL, TEAD4, PUS7, IBTK,
NDUFB7, CYFIP1, TDRD12, DENND2D, C2CD4C, FOXRED1, CLIC4, FBXO7, KIAA0232, ZNF654, AFG1L, LRP10, S100A4, RGL2, SLC25A36, TRNT1, ELOVL1, LTBP4, PRKX, EIF3D, USP31, ALDH3A2, SBF2, ACOX2, TMEM143,
KIF1C, TENM1, CMTR2, PLCE1, ABHD17A, CAPZB, UNKL, EVI5, SOX6, ZBTB24, MAPK7, PTBP1, CES3, QRICH1, TBP, WRNIP1, CSNK1G3, IMMP1L, DEGS1, SMC3, ZNF217, ARHGEF10, EPRS1, UBR2, USP51,
KIF14, SSBP2, NBEA, ENOX1, CHPT1, MYH6, VPS13A, SCD5, GEMIN5, SCG5, KLF4, SHC4, PCDHB7, ACY1, PLSCR3, KIF23, NFKBIA, CLASP2, NFIA, IRS4, IQCN, EIF3C, FOXRED2, WASHC5, USO1,
CAPN8, RAPGEF6, RSBN1L, KANK1, ZNF606, C2orf72, ACOT1, CIBAR1, TTC33, APPL1, PURA, IFIT5, NARS1, DCK, IQSEC1, PWWP2A, C8orf76, RIPOR1, RAD51B, RPS24, SPRY1, STXBP6, BLTP3B, LONP1, GIMAP2,
SLC6A9, RPL7, NGLY1, AFAP1, UBOX5, EMC9, PRKCH, PMS2CL, AGPAT5, NAALAD2, UGT1A9, INPP1, GFOD1, NAA20, ALDOA, LRRC8C, PSMB6, MAST3, CPNE2, NAA38, RPA1, ADAM22, MARS1, NLGN2, RPL7A,
WDFY3, ASNS, STX16, MTHFD2L, ABT1, GRP, SPRY4, METTL16, BEND7, KLHL42, KIAA0513, ZDHHC21, NME3, IARS1, TRIP12, ZCCHC24, DENND5A, RPS6KA3, DYNLL1, ACVR1B, RPL22L1, RUBCN, GSTM1, BBS2, KICS2,
GPX1, SLC35D1, PROC, USP46, ZNF813, ZXDB, SNRPD3, USP25, PLEKHA4, ZNF564, EVC2, XIRP2, SEC23A, ENTPD6, PRPF39, MIB2, FBXO22, SERPINB8, DNTTIP1, PRMT9, TEX30, ZNF367, SOSTDC1, ALDOC, LNX2,
DMXL2, GALNT14, PYGO1, RPS9, NFIC, NFAT5, TSR1, LCMT2, FRY, RIC1, RPL29, PLEKHM1, NET1, GNPDA2, LYPLAL1, TRMT13, ZNF821, RAB40C, SLC25A33, ARHGAP25, BACH2, PTPN11, CTDSP1, SPON2, MYO5C,
TRIM5, METTL17, PKLR, METTL26, CARM1, ZDHHC16, TNPO1, TNFSF9, GPI, ZC3HAV1, ZNF189, GCFC2, XPOT, DENND6A, TBC1D9B, TTF2, AFG2A, BLTP3A, OSBP2, RUFY2, ZBED8, POLK, AMER2, EIF2S2, REEP1

Set: SNU1 STOMACH TenPx20
